Organism: Homo sapiens
Source: Harmonizome dataset CTD Gene-Disease Associations
Set type: disease
Association: gene-disease associations by manual literature curation
Measurement: association by literature curation

Genes (2024):
ABCB1 IL1B TNFRSF10A ELANE MTHFR TPMT DPYD UGT1A1 IFNA2 JAGN1 FCGR2B CSF2 CSF3 CASP3 TP53 BCL2 CDKN1A TNF BAX IL6 FAS CASP8 PARP1 RELA ABCC1
CYP3A4 H2AX VEGFA ABCC2 BCL2L1 TYMS AKT1 IFNG RB1 CCL2 GSTP1 CXCL8 ABCG2 TNFSF10 CCND1 CASP9 ERBB2 JUN CCNB1 XIAP MDM2 TOP2A TGFB1 CAT BIRC5
NFKB1 F3 MYC MGMT NFKBIA IL10 MAPK3 TYMP CDK1 MPO PTGS2 EGR1 MAPK1 MMP9 CASP7 MCL1 GADD45A CDKN1B CDK2 CTNNB1 SPP1 IL4 CLU FASLG CFLAR
HIF1A EGFR E2F1 CYCS BIRC2 PCNA FOS DDIT3 SLC22A7 TNFRSF10B ATF3 NRP1 ABCC3 EPO BTG2 CHEK1 CTSL CCNA2 SERPINE1 SOD2 CYP3A5 CD44 ICAM1 CXCL1 VCAM1
CDKN2A SGK1 RAD51 CYP2C9 HMOX1 BID THBS1 IGFBP3 NR3C1 BIRC3 STAT3 PRC1 GSK3B DUSP1 MAPK14 INSIG1 NUPR1 S100A8 FGF2 EGF RRM2 TFAP2A DHFR SOD1 MAPK8
GADD45G CCN2 S100A9 NOS2 TGFB2 CYP1A2 CDA NR1I2 CYP2C19 STAT1 SPON1 ERBB3 MMP2 BBC3 HMGCS1 ALDH1A1 CD14 IFITM1 DDIT4 SDC1 GSTM1 CCNB2 VLDLR IGFBP5 SLC22A5
PLK1 PTEN RGS4 CCNE1 TLR4 EIF4EBP1 CYP1A1 HBEGF IL2 ASS1 ERCC1 TEK RGS2 CASP6 CYP2D6 SERPINE2 SP1 IGF1 TRIM2 TIMP1 AURKA ABCB11 ID2 DKK1 ATM
C3 ALB INHBA CCNG1 FHL1 MKI67 MMP3 MARCKS HSPB1 BDNF PPARG CCN1 KRT8 CXCL10 FDFT1 IL1R1 ANKRD1 PLAT IL1A CASP1 ACKR3 KLF6 EDNRB SERPINB2 SPARC
BRCA1 GJA1 CDKN3 BAK1 CCL3 ABCC4 MAOA COL1A1 S100A4 CXCR4 BNIP3 PLA2G4A GEM S100P TNFRSF11B TFPI2 SPHK1 CDC20 UBE2C ANXA2 NQO1 RBM17 TFPI FASN CDC25A
FSHB IGF1R NPPB BCAT1 RBL1 POR MMP1 SAT1 TAGLN PMP22 BAD WNT5A MAPK9 PPP1R15A VIM TAP1 PPP3CA HRAS SLC29A1 PLSCR1 PPARD UNG CCNG2 CEBPB KPNA2
CASP2 DIABLO SFN MMP13 IL12B BSCL2 XBP1 ODC1 RRM1 TNFAIP3 EFNA1 AR ATF2 CDC6 CITED2 FANCG HSPA1A KRT18 PMAIP1 LMNA MME GAMT BCL2L11 SLC20A1 FOSL2
HSPA5 ACTA2 DBF4 RFC3 MAP2K3 GSR AIFM1 HSP90AA1 IL18 GDF15 SLC2A3 COL6A1 CXCL12 TK1 ATP7A CP SLC22A8 FKBP5 ANXA1 CCND3 CYP2B6 PRL NUSAP1 HADH PHLDA3
NFIB BMP2 PLAU BUB1 SRGN COL3A1 CYP2C8 MAP2K6 CHEK2 CXCL2 LAMC2 SLC1A5 FN1 EPOR PIGA AKAP12 HSPD1 ADIPOQ NFE2L2 MTHFD2 MCM7 TNC ALOX5AP GHR CDC25B
IER5 KIF23 ISG15 TNFRSF1A HGF MAD2L1 SMAD2 CKB PDE4B BTG3 CDH1 HMGB2 PRKCB PDXK G0S2 SLC16A6 IFIT1 ITGB1 GPX1 NGF CAV1 EPCAM SLC2A1 TMEM97 PTK2
EDN1 ANXA4 APEX1 HSPA8 CFB PRKCZ H4C3 EMP1 HERPUD1 CTSD SCD GADD45B FYN TOP1 HMGA2 FAM171A1 TMSB10 POSTN ADD3 CDKN1C IER3 EMP2 TCF7L2 RANBP1 MBP
BMAL1 IL23A MAP2K4 SKP2 HSPA2 F2R TXNIP SRXN1 PPARA ZFP36L1 AGT TXNRD1 COL4A1 RELN NUCLEOLIN E2F3 F2 CTH APP ABCB4 SLC22A6 BMP4 TPM1 GPX3 CRIP2
ERBB4 GJB1 S100A11 SLC25A1 VDR ATF5 UCHL1 TJP1 BRCA2 SELE SORBS1 NID1 DBP FOXC1 AREG CCL4 IL15 IDH2 TTK MTOR ARL6IP5 CES2 LDLR PIK3R1 CDK6
CCND2 CDK4 DUSP4 MOK OSBPL10 CEBPD FOXQ1 PTPRD RGS16 CKM CALR GSTA1 CTSB ATP1A1 ATP2A2 SLC31A1 IL6R SPON2 GFRA1 ADAM19 PLK2 ATF4 LDHA RRM2B TIMP3
KLF4 GAD1 APAF1 INA IGFBP7 MELK TIMP2 UCP2 ALDOA ID3 VWF NEDD9 CHAC1 MYB FXYD3 MYO6 TGFA IFRD1 B2M FOSL1 NR2F1 TOB1 LGALS1 MCM2 NAMPT
ABCC6 COL1A2 LBH BST2 HPGD GUCY1B1 LMCD1 TFF3 LMNB1 ASNS PRKCD ARRDC2 P4HA2 XDH CD83 MAP3K1 PECAM1 PCK2 TRAF1 KYNU TNFRSF19 HSPE1 EPHX1 MAP1LC3B ANGPTL4
IRS1 XRCC1 ADAMTS1 GCLC MAGED1 IL13 PKP2 PPM1A AURKB NOS3 AKT2 ESR1 CD55 GJB2 DKK3 TRIB2 ABL1 PSAP TNFSF9 KCNH2 IL1RN CEBPA NR4A1 ADCY7 OAT
PPARGC1A HSPA1B MT1A CKS2 AXL FOXO3 ARF1 DLC1 TNNI3 PDK4 EGR2 SLC3A2 RIPK2 ASL ABCA1 FSCN1 RUNX3 GPSM2 NR0B2 INS CDKN2C MSH2 PRNP PDGFA G6PC1
MXI1 PTPRK IKBKB COL6A3 LPL DCN MR1 SAMHD1 SLC7A5 MAP3K5 BORA CUL4A PRKCA AKR1B1 MASP1 FST CCL5 LGALS3 KRT19 BIK VASP CEACAM1 TRIB3 PDGFRB PBX2
DCT NFKBIE CDCA7 DUSP2 TPI1 LEPR MAP2K1 PDGFB PIK3R3 KAT2B BCAR3 CDK5 CCNL1 LPIN1 VCAN CXCL5 WNT4 FEN1 NIBAN1 MAP3K6 SLC22A2 GLUL CDC25C PTGS1 SYP
LHX2 PKIA KIF3A RORA BMP5 STMN1 JUNB TP53I3 SHMT1 COL12A1 CD36 CD40LG GPX2 PRKACB LAMC1 BLM MATN2 PELO EPHB2 LBP BECN1 ELOVL6 ADM NR1I3 AOX1
DST BAMBI NOCT RAMP1 FOXO1 LRBA RHOBTB3 TNFRSF1B ADA TMSB4X ZFP36L2 TPD52 ACACA APOB TERT OCLN ARL4C PPP1R2 ARG2 OLFML3 IFIT2 CBR3 HMMR MAP2K2 MSMO1
SLC10A1 TFRC OGT TUBA4A MDK CPT2 ACHE UGT2B17 FANCC PPP1R14A IFI6 FRMD4A EIF2AK3 SLC22A1 PDIA4 WEE1 LAMB3 TRAF2 P4HA1 SLK HMGN3 MAP2 S100A10 PHLDA1 PSMA1
CENPF RAD50 SLC1A1 DNAJB1 PTTG1 CADPS2 SORBS2 HNRNPAB LUM SLC16A3 SRM NRG1 PRLR PBX3 RIPOR2 NPY CCNE2 TAT CD9 SFRP2 PAWR POLA1 WIPI1 MT2A KCTD12
TANK IGFBP4 TMPO TPM3 ABCC5 DNMT3B KDR SERPING1 COMT FUBP1 RASL11B CD151 NDRG1 PLTP OSMR ANGPT1 NDC80 TH IL33R PPP1R1B POMC NR1D1 THBD LDHB KIT
MAPKAPK2 CD52 RRAS LIMA1 CD274 AVPR1A IRF1 INHBE CLDN1 STAT6 PLK3 DUSP10 MVP IL3 SLC25A4 SRC LHB KCNK1 PDCD5 SEPHS2 RCAN2 PHGDH RBP1 GSTT1 NFAT5
TPX2 CD47 BUB3 MCM4 GUSB VDAC1 EDNRA CREBBP NBL1 ABHD2 SEMA3C GBP1 CRP GRIA3 MGST2 PSAT1 CD38 SLC22A3 CX3CL1 LTF LCN2 CYP19A1 ALDH3A1 GAP43 CYP51A1
DPP4 MAPK10 PAX6 SLPI PERP CCL20 LEP FABP3 XRCC5 CDCA8 PLOD2 GPD2 ECHS1 FGF9 SOCS1 LIFR APOBEC3C ACO2 BUB1B IFI44 BIN1 FUT8 LGALS8 CA12 TGFBR3
TGFBR2 PFKP PHLDA2 LIG1 TUBB6 MCM10 SCARB1 GSTA2 H6PD DSC2 MPG CD40 TRIB1 KIF20A IL5 FHL2 PKM GSK3A LIMK2 GCLM CDK7 KLF9 ITGAV HSPA4L ETS2
ALCAM AKR1C3 IGFBP2 ENC1 IFI30 GRK5 MT-CO2 RARA RFTN1 SLC16A2 VCL FADS2 EHHADH NPPA RFC5 CSAD COL4A2 NTRK2 PTX3 CYBB LIF CREM SLC1A2 ALDH2 AP1S2
SLC44A1 MLLT3 KDM4B RACGAP1 LAMB1 AZIN1 SLC13A3 PCDH7 KCNJ8 RBPMS RPS27L IL2RA PLIN2 MAGEA6 NRIP1 PER1 RBL2 SREBF1 TLR2 RAD23B SLC7A11 CCAR1 SRI SEMA3B GPM6B
DMD PDGFRA KITLG MAF HDGFL3 TP53INP1 KMT2A ZBTB20 F8 FBN1 COL18A1 BMP7 GSTA4 FGA DNMT1 EIF4EBP2 CLOCK PBK GLRX CYP1B1 PDK2 LOXL2 GAS1 LY6E MCM6
CTSS PRKDC NCOR1 SOX4 PROC NIFK THRA SLC40A1 EIF2S1 TPD52L1 ACOX2 SIK1 CYP2S1 PTPN13 NPAS2 CREB1 A2M TUBB3 RAF1 AFP CD24 RPS6KA1 GINS2 FBXO32 UGCG
KIF2C SLC31A2 MPZL1 SEC31A LPP MCCC2 IDI1 TNFRSF12A TSC22D1 ISLR BCL6 AK2 GAD2 ITGB2 HMGB1 TAC1 NGFR FLT1 CASP4 PLCB1 PITPNC1 MAP7 ARHGEF2 TJP3 SLBP
TENT5A TRIM63 MTUS1 CD59 GRB10 LGALS3BP PLK4 RBM3 ELF3 AQP3 NR4A2 GNAS PLA2G2A STC2 SOCS3 CHST11 SNAP25 KCNQ4 BNC2 LDB2 CRABP1 LYZ PARD3 RGS10 ANK2
ABCA5 TSHZ1 TAX1BP3 PSD3 CXCL16 CNR1 CD68 CRYAB CBS CKAP2 EEF1G TUBB BARD1 ISG20 CPS1 PCK1 ATP7B ABCG1 SQLE GPNMB PLP1 CTNNAL1 NEXN SLC2A2 ITGB5
CALB1 COL5A2 TFDP1 SHH FBXO5 MYH10 PLAUR LOX NCOA3 ERCC2 MCAM CYP27B1 MX1 FOXA2 APCS CSTF3 KIF1A MYL1 TIPIN NUDT4 ARHGEF3 SLC12A1 SOCS2 GATA3 RARB
IGFBP1 PTCH1 LPAR1 RSAD2 MALAT1 TGFBR1 MLH1 GNAI2 SLC2A6 MAPT ABLIM1 CD53 PTPN3 COX17 GRN FGFR3 ADAM17 ACADVL CD69 SLC39A8 RPS6 HTR2C CSF1 MEST MARCKSL1
CPT1A GAPDH CYP11A1 PDK1 MYD88 SLC2A12 SLCO4C1 CABYR APOA1 HSPA9 TF ITGA2 HSD17B4 RND1 KRT17 NOL3 NR3C2 JPT1 PDGFC RPA1 CSE1L GAS7 APOE HSPH1 MCM5
ALAS2 NR2F2 HOMER1 AHNAK S1PR1 RUNX1 IFNGR1 ATRNL1 HDAC9 FABP4 CYFIP2 MAP4 FLNC EI24 TCF3 UBE2B PLP2 LMO7 IRF6 AK4 THY1 MUC1 MYBL2 CYP2A6 TP53BP1
RPS6KB1 SQSTM1 ACACB PPAT LYN XPA RTN4 HPCAL1 NFE2L1 ARHGDIA GUCY1A1 ABCG5 NTN4 SH3YL1 KIFAP3 EFNB3 SMAD3 ANXA3 PF4 KCNMA1 POLE2 MAP3K8 RCAN1 CAMKK2 GART
ATP5PO RAPGEF4 CLDN2 MYO5A CAVIN3 EPHX2 DDR1 IMPA2 FNBP1 CYBA DGAT1 FABP7 CENPA FANCL METRN ARHGAP24 NCKAP1 GYPC SH3BGRL3 CAPN6 RAC1 RHOU BMP1 SFXN1 FCGR2A
IL16 REL FGF21 LEF1 TAFA5 DUSP6 HDAC1 CD80 ENPP2 HNF4A CDO1 BLVRB EXO1 COL6A2 NASP AGRN SLC7A7 CAMK2N1 MEF2A SLC46A1 ST3GAL1 ST3GAL5 TGM2 EIF1AX FABP1
GCNT1 SNRPA1 BHLHE40 GSN NDRG2 STAR SELENOP TSC22D3 APOA4 ACAA1 MAP3K7 ALOX12 GZMB HPRT1 ID1 ZEB1 TGIF1 LARP6 FAABTP RERG SIVA1 ANK3 PBX1 PABPC1 ITGA5
MGP SLC27A2 NES IRF7 ACTA1 PROM1 CAPN1 IGF2 NOX4 DNAJB9 NR1H3 ITPR1 SPTBN1 FOLR1 E2F8 GATA6 INHA AGR2 DBN1 KIF22 DLAT ADRB2 KLK6 PRMT2 RFC1
SEPTIN4 MYCBP GASK1B RRAGD BBS4 PLEKHA5 FRK COL13A1 MGST1 PIR FOXM1 C4B GLDC DCK CHI3L1 EMP3 H19 FZD2 FSTL1 RRAS2 TMC6 RNF2 CFD SLC38A2 MYCN
DBI ACAT2 GATA4 SELL ACADM HOXA5 PRTN3 ATP5ME GPRC5C JCHAIN CYB5R1 KCNAB1 MARS1 TSPAN4 AHCYL1 SLC2A4 NOTCH1 HSP90AB1 GOT1 NBN CCNF SESN1 RAC2 PDLIM1 PGRMC1
MSH6 PALLD PDPK1 STAT2 PGK1 INSR ME1 TCF4 SLC1A3 ISYNA1 PFKL SLCO2A1 DIO3 WSB1 SORL1 RHOB CYB5A FMO1 FOXN3 EOMES THNSL2 RGS17 CREB5 RASGRF1 STK4
NEAT1 STK17A LTBP2 TNFRSF14 KIF9 PTGDS SDC4 CCR5 ALPL GCH1 MMP14 FGFR1 HSD3B1 PCSK5 IRF9 ALAS1 AQP1 SLC16A1 RBM24 SPRED1 ZMIZ1 SCLY TCF7 NPTX1 NCF4
HMGCS2 CASP12 SLC19A1 NME1 PSMB2 USP18 SAA3P SSTR2 CAMK4 LAMA3 GOLGA8A ALAD TTR DYNLL1 CALD1 RYR2 TNFAIP8 CSRP2 ZBTB16 FMO2 EPHA4 ABCB6 GALNT3 MAP3K4 PALS2
NPTX2 TBC1D4 ELK3 NDUFS5 GRB7 ZMYND8 DUSP3 TFF1 KLF5 IL12A XRCC3 PTGIS BACH1 SOX17 SLC5A1 PA2G4 TUBA1A PDIA6 EIF4E INPP1 ABTB2 LRIG1 EFEMP2 CLEC2D GNAT1
GFPT1 THRB CYP8B1 ACAA2 HMGCR MAP1B APOC1 TCF19 FDXR USP2 MIR15A IGDCC4 BICC1 RBM34 ONECUT2 GSTM3 PLPP3 EP300 XRCC4 SFRP1 PKIB BAIAP2L1 MIR34A RPA3 SCN8A
BCAT2 PLPP2 FUCA1 CARD10 RBBP4 RTKN GPM6A IL13RA1 PON1 ASF1B CYP2E1 TGFBI GDNF PTK2B G6PD UGT1A6 IL7 PCSK9 CDCA2 PROCR TRADD P2RX7 FBLN1 ACO1 TAP2
SCN1A LIMCH1 CTBP2 IL13RA2 NDUFA3 WNK1 ACVR1C CCN4 OSBPL1A GAS2 RAI14 PRTG RBM19 EPM2AIP1 CRHBP FUT1 YIF1A HECTD2 TXNRD3 SESN2 ROCK1 EPHA2 GRIA2 ACTG2 ADORA2B
HMG20B ZNF552 PER2 SLC30A1 KLF10 NMT2 PDE2A BDH2 DEK CD34 LGR4 POLQ RAB20 NAB1 SMPDL3A PSRC1 UBE2I STC1 NRAS HTR7 HHEX MAL NUCB2 HNF1A HSD11B1
CDC42 NCF2 FOXF2 RGS13 TCIM IGSF11 MDFIC ARG1 PSMB9 PVR CAMK2B CDT1 CPE SMOX NCAPG UBE2T FMO5 CYP26B1 SCNN1A BAG3 PLAC8 NUP153 AVPI1 GALM MACF1
DDR2 GPR137B SMOC2 MBNL1 CRYM CLTB HINT1 PAK3 S1PR3 MYOF TNFSF11 SLC5A5 DNAJB4 EBP SLC7A1 GPER1 BACE1 PRKCE TUBB2A INSIG2 CYP7A1 PLD1 ATP1B1 PTGES RABGGTB
ANGPTL2 FNDC3B XAF1 MEX3B SRPX NGEF CYP39A1 PTPN11 KCMF1 SNAPC1 RND2 LDLRAD4 COL5A1 KLHL23 MICA CA3 FMN2 SYBU SLC6A8 SEMA3E HTRA1 NFIA DNAJA1 FABP5 PIM1
HSD11B2 SYNCRIP MFGE8 NHERF1 TACC3 PPP2CA FMO3 FKBP1B CALB2 FZD5 RHBG PLXNA2 CDKN2B MBD1 ESM1 PRKCI SLC12A3 MGLL RHOA H1-2 ACTC1 COL11A1 CXCL14 SLC1A4 SYNPO2
UBL3 ANKRD28 ZFPM2 APBA3 KANK4 MFNG GTPBP1 GFAP WTAP PRR16 STK24 MIS18BP1 RBMS3 NAV2 SLC38A4 CYLD TYRP1 CRY1 SLC67A1 TSPO F2RL1 ALDH1A3 SMAD4 PNPLA2 NR5A2
GABRB3 APOD JAK2 CHUK CYP27A1 TGFB3 NFYB TCN2 PTPRG TSPAN8 SLC25A37 SERPINI1 MTHFD1L CLIP1 RASD1 PNMA2 USP36 EMX2 BLMH PNMT DDX50 EYA2 PTPRM S100A6 PRDX1
KLHL24 RRAD ARHGEF7 CGREF1 IQGAP1 NID2 PDP1 VAV3 EFHD1 ATP5F1D ATP2A1 DPYSL3 OXCT1 TJP2 NPR1 SLCO3A1 PCOLCE GH1 ACSL1 NEFH HSD3B2 NR1D2 ADIPOR2 MAT1A DAB2
UBD CYB5R3 SPC25 CRH HES1 BTG1 CEBPZ SLC35F2 LIN7B DNA2 KDM5A AIF1L MAPRE3 HLA-DRA SH3BP2 TMEM47 XRCC6 PLOD3 UBE2L6 GAB1 ATP5PD SERTAD1 IL17RB VAT1 SPARCL1
IQGAP2 ALDH9A1 CDCA3 ATP2B1 PPP1R3C UPP1 ECI1 ITGAM HSPA4 EGR3 PDE5A SDC2 EZH2 HDAC4 CDC34 CLIC1 TRAF4 COTL1 CACYBP CDKN2D DSE SLC17A8 ULK2 FNDC5 CHN1
NAPA MCOLN2 ELMO1 SELENOS FMO4 NEK2 MAFB DEPDC7 UGT1A8 HRH1 RASA1 MAPK13 SP3 SDS GARS1 PCTP IFIH1 EIF3A COL8A1 TMT1A ST13 COL7A1 ATP2B2 SOAT1 CANX
HELLS SLC2A5 DHCR7 CYP17A1 GSTM2 CALCA PLA2G7 MPC2 TSPAN13 FANCI PPIB DSP APOC3 GNA13 ABHD4 TWIST1 NET1 NT5E MDM4 BIRC6 PCBD1 CLDN4 CLDN7 RPSA ACSL3
BEX1 MND1 DCX SCRN1 LHFPL2 CSTF2 ECHDC3 PRICKLE2 DOK4 GSTA3 PROS1 GLRB NREP RAD51AP1 CYP4A11 LCAT HSP90B1 FCER1G MKNK2 CCL11 CDH2 MAP4K4 PER3 FBLN5 SPSB1
SLCO4A1 ATRX KLF2 ALDH6A1 DHRS3 IGFBP6 KCNAB2 MAP1A REST CUX2 SYTL2 CELSR1 CBR1 SLC25A23 SNAP29 PHLDB2 HLA-B SLC5A3 CALM2 RGS1 BASP1 PLA1A QSOX1 CLCN3 H2BC21
EIF1 IFITM3 NAB2 ARHGDIB NEDD4 GM2A CTSK FGF7 MVD FKBP4 GBP2 SNCA SST ERRFI1 CXADR IL10RA TOP2B DNAJA2 SLC39A10 HEY1 GPC1 DKC1 CAV2 SHMT2 SLC16A4
ENPEP LIPG PPP2R5A DAP CLINT1 PSMD13 EPRS1 MPZL2 GNG2 SNN ACIN1 PRODH2 PPP1R15B ANXA11 GOLM1 GCA PLEKHA2 CAPSL SGCE PMEL ARHGAP9 SOCS7 NFKB2 AQP9 UBC
TNFRSF10C LITAF TMIE FOSB PDIA3 PGD ENO1 PC MRAS KRT7 MRE11 EREG HSPB8 GPAM PSEN1 MYL9 AKR1C2 EIF2A GAST TCF21 KANK1 IGF2BP3 GFI1 CD2AP ANAPC5
PLLP KLHL7 CMTM6 PNKD SUV39H1 PRKAG2 RRAGC KAT6B FGFR2 STIP1 RAD51C DES GPAT3 LXN MRC1 CELF2 LIPC PLN SULT1A1 NAT2 SMAD7 PFKFB3 DCXR CDH13 FANCD2
PTN BGN HHAT EPSTI1 LGALS4 PTK6 SAPCD2 HLA-DQB1 MANEA ANGEL2 SLC27A3 UQCR11 MPP3 XPNPEP3 DNASE1 RHPN2 RGL1 AGTPBP1 COBL TBL1X SOCS5 PM20D2 FADS1 BNIP3L ACTB
PHYH AXIN2 CCL7 PDLIM7 ENPP1 TPT1 HK2 MMP7 SELENBP1 UCP1 IL32 FGF5 MED13L SMARCA5 MORF4L2 MIF DOCK9 SALL1 TCEA3 TRIM22 FARS2 EIF4G3 MT1X VEGFC UGDH
HSD17B2 C1S SLC4A4 RFC4 BCL2L2 AS3MT IHH SMC4 SLC27A1 ATP8B1 PNRC1 FOXA1 CSRP3 IVNS1ABP PLCG1 ALDOC TMEM200A RIPPLY3 PHKB JUND UPK3A SELP ARL15 FAM234B TESK2
ATP23 AK1 KIF15 SORT1 E2F2 PPIF IFI35 NPHS2 WNT5B WNT3A IRF2 CIDEB SMC3 SATB1 PTPRZ1 DNAJB5 TENM3 FLI1 CNN2 TOX3 SERPINC1 NR4A3 GAS6 DUSP5 COL2A1
KIFC1 BHMT CTSH PPL H1-0 CDC37 CRKL OSM UQCRB AGPAT2 SCG2 GMDS MFN2 CKAP2L PAIP1 CRIM1 TIMM23 CAMK1 DTX4 SEPHS1 VASN IL17A IRS2 IL1R2

Set: Neutropenia
Link: http://ctdbase.org/detail.go?type=disease&acc=MESH:D009503
